cellular response to calcium ion
Homo sapiens, Harmonizome dataset GO Biological Process Annotations 2015

Any process that results in a change in state or activity of a cell (in terms of movement, secretion, enzyme production, gene expression, etc.) as a result of a calcium ion stimulus. (Gene Ontology, GO_0071277)

Link: http://amigo.geneontology.org/amigo/term/GO:0071277
Set type: biological process

Genes (38):
ALOX5AP, FOS, NFATC3, NEUROD2, CRHBP, DPEP1, SCN5A, KRT10, EDN1, IQGAP1, WNT5A, JUNB, CRP, MEF2C, GPLD1, JUN, CAMK2D, FOSB, ECT2, SLC25A24, ACER1, MEF2A, ALOX15, CHP2, LCE1D,
RASA4, CACYBP, AKR1C3, RASGRP2, CLIC4, CARF, BRAF, JUND, RYR3, SLC25A23, PPIF, CAPN3, DMTN
